NOS3 (Homo sapiens): relations recorded in MSigDB transcription factor motif sets

NOS3 has its expression controlled by FOXA1; FOXO4; PAX4; SMAD3.